Organism: Homo sapiens
Source: Rat Genome Database disease ontology annotations
Evidence codes: IAGP association of genotype and phenotype

Genes annotated directly (1):
- TUBGCP4 (tubulin gamma complex component 4): IAGP from ClinVar; IAGP from OMIM; IAGP from ClinVar PMID:16199547; 2 more

Disease: microcephaly and chorioretinopathy 3
A syndrome that is characterized by congenital microcephaly and chorioretinal dysplasia associated with poor vision and nystagmus and has material basis in compound heterozygous mutation in the TUBGCP4 gene.
Identifier: DOID:0080107
Synonyms: AUTOSOMAL RECESSIVE CHORIORETINOPATHY-MICROCEPHALY SYNDROME; MCCRP3; Microcephaly and Chorioretinopathy, Autosomal Recessive, 3; TUBGCP4-RELATED CONDITION; TUBGCP4-RELATED DISORDERS
Parent terms: is a autosomal recessive disease; is a Microcephaly and Chorioretinopathy
